Relations of Homo sapiens KLHDC7A in MSigDB transcription factor motif sets, through Pathway Commons

KLHDC7A has its expression controlled by HNF1A; IRF1; ITGAL; LEF1; MYOD1; NF1; REPIN1; TCF3; UBP1.